Organism: Bos taurus
Source: Gene Ontology annotations
Aspect: molecular function
Further genes annotated only to more specific terms: 379
Evidence codes: IEA electronic annotation

Genes annotated directly (1):
- NUDT12 (nudix hydrolase 12): enables, IEA

GO term: catalytic activity, acting on RNA
Catalytic activity that acts to modify RNA.
Identifier: GO:0140098
Parent terms: is a catalytic activity, acting on a nucleic acid
Child terms with annotated genes: RNA helicase activity (70); RNA-3'-phosphate cyclase activity (1); RNA nuclease activity (109); RNA methyltransferase activity (60); RNA guanylyltransferase activity (2); RNA ligase activity (3); RNA strand annealing activity (1); DNA/RNA helicase activity (6); mRNA 5'-diphosphatase activity (1); oxidative RNA demethylase activity (7); tyrosyl-RNA phosphodiesterase activity (1); RNA uridylyltransferase activity (3); RNA polymerase activity (27); template-free RNA nucleotidyltransferase activity (1); RNA NAD+-cap (NAD+-forming) hydrolase activity (2); RNA NAD-cap (NMN-forming) hydrolase activity (1); rRNA pseudouridine synthase activity (1); catalytic activity, acting on a tRNA (143); catalytic activity, acting on a rRNA (21); mRNA 5'-triphosphate monophosphatase activity (1); RNA 2',3'-cyclic phosphatase activity (2); RNA 2'-phosphatase activity (1)
